SH3 domain binding
Rattus norvegicus, Gene Ontology annotations

Binding to a SH3 domain (Src homology 3) of a protein, small protein modules containing approximately 50 amino acid residues found in a great variety of intracellular or membrane-associated proteins.

Identifier: GO:0017124
Parent terms: is a protein domain specific binding
Aspect: molecular function
Evidence codes: EXP inferred from experiment; IDA direct assay; IEA electronic annotation; IMP mutant phenotype; IPI physical interaction; ISO sequence orthology; ISS sequence or structural similarity; TAS traceable author statement

Genes annotated directly (39):
- Acp1 (acid phosphatase 1): enables, IDA PMID:11971983
- Afap1 (actin filament associated protein 1): enables, IPI with Csk PMID:12114187
- Akap5 (A-kinase anchoring protein 5): enables, IPI with Dlg4 (occurs in brain) PMID:10939335; ISO
- Arhgap27 (Rho GTPase activating protein 27): enables, IDA PMID:15147912
- Cbl (Cbl proto-oncogene): enables, IPI with RGD:732890 PMID:17675467; IDA PMID:9259313; IEA; ISO
- Cntnap1 (contactin associated protein 1): enables, IDA PMID:9118959
- Cttnbp2 (cortactin binding protein 2): enables, IPI with Cttn PMID:9813110
- Dab2ip (DAB2 interacting protein): enables, ISS; ISO
- Dnm1 (dynamin 1): enables, IDA PMID:16648848; IPI with Bin1 PMID:9348539
- Dnm2 (dynamin 2): enables, IPI with Amph PMID:19122684; ISO
- Dnm3 (dynamin 3): enables, IPI with Cttn PMID:15741233
- Dpysl3 (dihydropyrimidinase-like 3): enables, IDA PMID:12684468
- Errfi1 (ERBB receptor feedback inhibitor 1): enables, IDA PMID:11003669
- Espn (espin): enables, IPI with UniProtKB:Q9UQB8 PMID:12598619
- Evl (Enah/Vasp-like): enables, IEA; ISS; ISO
- Gja1 (gap junction protein, alpha 1): enables, IDA PMID:14699011; IPI with UniProtKB:P00523 PMID:14699011; EXP (has input UniProtKB:P00523) PMID:15492000; IPI with UniProtKB:P00523 PMID:15492000
- Grb2 (growth factor receptor bound protein 2): enables, ISS; ISO
- Grik5 (glutamate ionotropic receptor kainate type subunit 5): enables, IMP PMID:1127911
- Ilk (integrin-linked kinase): enables, IDA PMID:18252715
- Khdrbs1 (KH RNA binding domain containing, signal transduction associated 1): enables, IDA PMID:12112020; IEA; ISO
- Map4k3 (mitogen-activated protein kinase kinase kinase kinase 3): enables, IPI with Sh3gl2 PMID:11384986
- Pdcd6ip (programmed cell death 6 interacting protein): enables, IDA PMID:10858458
- Picalm (phosphatidylinositol binding clathrin assembly protein): enables, IDA PMID:10926122
- Plscr1 (phospholipid scramblase 1): enables, ISS; ISO
- Prkce (protein kinase C, epsilon): enables, IPI with Cask PMID:17084383
- Prrt2 (proline-rich transmembrane protein 2): enables, IDA PMID:26797119
- Rims1 (regulating synaptic membrane exocytosis 1): enables, IPI with Rimbp2 PMID:10748113
- Sh3bp5 (SH3-domain binding protein 5): enables, TAS PMID:12167088
- Sh3bp5l (SH3 binding domain protein 5 like): enables, IEA
- Sh3gl1 (SH3 domain containing GRB2 like 1, endophilin A2): enables, IMP PMID:22750032
- Shank1 (SH3 and multiple ankyrin repeat domains 1): enables, IPI with Shank1 PMID:15496675; IEA
- Shank2 (SH3 and multiple ankyrin repeat domains 2): enables, IPI with Dbnl PMID:15014124; IEA
- Shank3 (SH3 and multiple ankyrin repeat domains 3): enables, IPI with Dbnl PMID:15014124; IEA
- Sos1 (SOS Ras/Rac guanine nucleotide exchange factor 1): enables, IPI with Plcg1 PMID:10913276
- Synj1 (synaptojanin 1): enables, IPI with Amph PMID:11498538; IDA PMID:17097615; IDA PMID:8552192
- Synj2 (synaptojanin 2): enables, IPI with Amph PMID:11498538
- Vasp (vasodilator-stimulated phosphoprotein): enables, IEA
- Wipf3 (WAS/WASL interacting protein family, member 3): enables, IMP PMID:8906616
- Zfp384 (zinc finger protein 384): enables, IMP PMID:10669742

Genes annotated directly: enables, IEA; ISO (21):
Adam15 Afap1l2 Arhgap31 Cblc Crb3 Crk Cyba Efs Fmn1 Gpx1 Hcls1 Hip1r Khdrbs2 Mical1 Mypn Ncf1 Ptpn12 Rufy1 Rufy2 Uvrag Was

Genes annotated directly: enables, ISO (28):
Sgip1 Noxa1 Cd2ap Wipf1 Dennd1a Ostf1 Inpp5d Elmo1 Lyn Wasf2 Mbp Zfp106 Adam19 Reps1 Rad9a Adam9 Ptpn22 Adam12 Drd4 Asap1 Sh3bp2 Sh3bp1 Enah Mapt Lancl1
Cd3e Abi1 Ptpn6
